Organism: Homo sapiens
Source: GTRD 20.06 (part 1 of 6)
Method: at least one ChIP-seq meta-cluster of the factor in the promoter, -1000 to +100 bp from the transcription start site

Bound genes (18139):
A1BG, A1BG-AS1, A2M-AS1, A4GALT, AAAS, AACS, AADAT, AAGAB, AAK1, AAMDC, AAMP, AANAT, AAR2, AARD, AARS1, AARS2, AARSD1, AASDH, AASDHPPT, AATBC, AATF, ABAT, ABCA11P, ABCA13, ABCA15P,
ABCA17P, ABCA2, ABCA3, ABCA5, ABCA7, ABCA8, ABCB10, ABCB6, ABCB7, ABCB8, ABCB9, ABCC1, ABCC10, ABCC11, ABCC3, ABCC4, ABCC5, ABCC8, ABCC9, ABCD1, ABCD3, ABCD4, ABCE1, ABCF1, ABCF2,
ABCF3, ABCG2, ABCG4, ABHD1, ABHD10, ABHD11, ABHD12, ABHD12B, ABHD13, ABHD14A, ABHD14A-ACY1, ABHD14B, ABHD15, ABHD16A, ABHD17A, ABHD17B, ABHD17C, ABHD18, ABHD2, ABHD3, ABHD4, ABHD5, ABHD6, ABHD8, ABI1,
ABI2, ABITRAM, ABL1, ABL2, ABLIM1, ABLIM2, ABO, ABR, ABRACL, ABRAXAS1, ABRAXAS2, ABT1, ABTB1, ABTB2, ABTB3, AC000035.1, AC000123.1, AC001226.1, AC002310.2, AC002310.4, AC002456.1, AC002470.1, AC003101.2, AC003102.1, AC003982.1,
AC004156.1, AC004233.1, AC004233.2, AC004233.3, AC004257.1, AC004263.1, AC004466.2, AC004522.3, AC004637.1, AC004771.3, AC004771.4, AC004803.1, AC004825.2, AC004839.2, AC004854.2, AC004895.1, AC004908.2, AC005005.3, AC005013.1, AC005225.2, AC005229.4, AC005256.1, AC005288.1, AC005324.5, AC005332.1,
AC005332.4, AC005342.1, AC005342.2, AC005486.1, AC005523.1, AC005537.1, AC005562.1, AC005586.2, AC005606.2, AC005614.1, AC005618.1, AC005625.1, AC005696.1, AC005759.1, AC005779.2, AC005785.1, AC005786.2, AC005837.4, AC005920.1, AC006026.3, AC006058.3, AC006116.9, AC006157.1, AC006213.2, AC006238.1,
AC006299.1, AC006449.6, AC006483.2, AC006504.7, AC006511.4, AC006974.2, AC007029.1, AC007128.2, AC007250.1, AC007405.2, AC007405.3, AC007448.3, AC007493.2, AC007563.2, AC007603.1, AC007637.1, AC007663.3, AC007663.4, AC007686.3, AC007834.1, AC007881.3, AC007950.2, AC008060.2, AC008115.1, AC008403.3,
AC008406.3, AC008443.3, AC008443.4, AC008543.5, AC008567.2, AC008572.1, AC008608.2, AC008622.2, AC008641.1, AC008655.2, AC008686.1, AC008734.2, AC008735.2, AC008738.1, AC008750.5, AC008760.2, AC008763.1, AC008764.6, AC008764.7, AC008825.1, AC008875.1, AC008897.2, AC009061.1, AC009086.2, AC009093.4,
AC009097.2, AC009118.2, AC009126.1, AC009133.2, AC009133.4, AC009148.1, AC009163.7, AC009309.1, AC009403.2, AC009487.1, AC009487.3, AC009495.3, AC009560.1, AC009570.1, AC009812.1, AC009831.1, AC009961.1, AC010198.1, AC010205.1, AC010223.1, AC010271.2, AC010319.3, AC010327.5, AC010336.1, AC010336.2,
AC010336.3, AC010422.2, AC010487.3, AC010504.1, AC010511.1, AC010595.1, AC010632.1, AC010654.1, AC010735.2, AC010761.2, AC010761.6, AC010894.3, AC010907.2, AC010913.1, AC010997.3, AC010997.5, AC011257.1, AC011445.2, AC011455.1, AC011466.1, AC011468.5, AC011479.3, AC011481.1, AC011495.3, AC011498.1,
AC011509.2, AC011611.2, AC011815.1, AC011815.2, AC012150.1, AC012306.2, AC012313.7, AC012313.9, AC012358.3, AC012368.1, AC012485.1, AC012508.1, AC012508.2, AC012615.1, AC012676.3, AC013394.1, AC013403.2, AC013565.3, AC015574.1, AC015631.1, AC015712.1, AC015726.2, AC015795.1, AC015802.4, AC015813.4,
AC015849.2, AC015871.4, AC015911.2, AC015912.3, AC016027.1, AC016257.1, AC016738.1, AC016773.1, AC016831.1, AC016831.6, AC016876.3, AC017002.1, AC017083.1, AC017100.1, AC018552.2, AC018558.1, AC018653.1, AC018653.3, AC018730.1, AC018926.2, AC019131.1, AC019254.1, AC019257.2, AC019349.1, AC020558.1,
AC020659.2, AC020765.2, AC020891.3, AC020900.1, AC020910.5, AC020922.4, AC020934.2, AC020978.4, AC021016.3, AC021188.1, AC021242.3, AC021351.1, AC021422.1, AC021491.1, AC021549.1, AC022007.1, AC022098.2, AC022098.4, AC022113.1, AC022144.1, AC022146.2, AC022154.1, AC022201.2, AC022364.1, AC022509.4,
AC022613.2, AC022706.1, AC022784.3, AC022916.1, AC023347.1, AC023509.3, AC023790.2, AC023794.5, AC024267.6, AC024575.1, AC024651.2, AC024884.2, AC025162.2, AC025262.1, AC025280.2, AC025283.2, AC025287.2, AC025442.1, AC025580.3, AC025766.1, AC026124.2, AC026191.1, AC026202.2, AC026202.3, AC026458.2,
AC026471.1, AC026471.3, AC026471.4, AC026691.1, AC026726.1, AC026770.1, AC026803.2, AC027031.2, AC027307.1, AC027644.3, AC027682.6, AC034102.3, AC034102.6, AC040914.1, AC040934.1, AC040977.1, AC044849.1, AC048341.2, AC051619.4, AC051619.6, AC051619.7, AC051619.8, AC053503.5, AC055811.3, AC063976.1,
AC064801.1, AC064836.3, AC067750.1, AC067930.1, AC068025.1, AC068205.2, AC068473.5, AC068580.1, AC068724.1, AC068790.6, AC068831.6, AC068987.2, AC069114.1, AC069148.1, AC069185.1, AC069213.1, AC073046.1, AC073050.1, AC073263.2, AC073283.2, AC073314.1, AC073343.2, AC073389.1, AC073508.3, AC073842.1,
AC073842.2, AC073896.4, AC073957.1, AC074032.1, AC074044.1, AC074050.2, AC074135.1, AC074212.1, AC078802.1, AC078820.1, AC078846.1, AC078850.2, AC078909.1, AC078929.1, AC079174.1, AC079305.1, AC079305.3, AC079313.2, AC079447.1, AC079610.1, AC079790.1, AC079801.1, AC079834.2, AC079949.1, AC079949.2,
AC080013.5, AC083843.2, AC083880.1, AC084018.1, AC084018.2, AC084082.1, AC084125.1, AC084211.1, AC084398.2, AC084809.1, AC084876.1, AC087190.2, AC087239.1, AC087280.2, AC087289.2, AC087388.1, AC087623.2, AC087752.3, AC090115.1, AC090360.1, AC090527.3, AC090587.2, AC090607.5, AC090630.1, AC090826.2,
AC090844.2, AC090912.1, AC090970.2, AC091045.1, AC091133.3, AC091212.1, AC091271.1, AC091564.2, AC091736.1, AC091965.1, AC092071.1, AC092117.1, AC092119.3, AC092143.2, AC092171.4, AC092279.1, AC092295.1, AC092468.1, AC092535.4, AC092720.1, AC092807.3, AC092813.2, AC092944.1, AC093152.1, AC093249.2,
AC093484.2, AC093503.1, AC093503.2, AC093512.1, AC093620.1, AC093677.2, AC093916.1, AC095057.2, AC096536.2, AC096649.1, AC096920.1, AC097358.2, AC097532.2, AC097639.1, AC097724.1, AC098614.1, AC098850.2, AC098934.4, AC099343.2, AC099508.1, AC099811.5, AC100778.2, AC100778.3, AC100793.2, AC100835.1,
AC103591.3, AC103702.1, AC103724.3, AC103925.1, AC103952.1, AC104071.1, AC104123.1, AC104187.1, AC104389.5, AC104461.1, AC104472.1, AC104506.1, AC104564.2, AC104564.3, AC104564.4, AC104662.2, AC104794.5, AC104985.1, AC105137.2, AC105935.1, AC106028.2, AC106052.1, AC106738.1, AC106739.1, AC106744.1,
AC106789.1, AC108002.1, AC108025.1, AC108134.2, AC108142.1, AC108488.1, AC110285.5, AC110285.6, AC110769.2, AC112176.1, AC112219.2, AC112220.2, AC112236.2, AC112484.1, AC112907.1, AC112907.3, AC113189.1, AC114271.1, AC114488.3, AC114489.1, AC114730.1, AC114956.1, AC114956.3, AC116021.1, AC116036.2,
AC116351.2, AC117383.1, AC117394.2, AC118553.1, AC118755.2, AC119427.1, AC119677.1, AC120024.1, AC120114.2, AC120498.9, AC121338.2, AC121757.1, AC123912.2, AC124254.2, AC124944.1, AC125494.1, AC126175.2, AC126696.1, AC126763.1, AC127002.2, AC127024.2, AC127024.3, AC127496.5, AC128687.2, AC128709.1,
AC130343.2, AC130710.1, AC131212.1, AC131235.3, AC131934.1, AC132872.1, AC133485.3, AC133550.3, AC133552.5, AC133919.2, AC134043.2, AC134349.1, AC134682.1, AC134772.1, AC135048.2, AC135048.3, AC135050.3, AC135050.5, AC135178.4, AC135279.4, AC135782.3, AC136475.4, AC136475.5, AC136475.7, AC136698.1,
AC137579.2, AC137590.2, AC137630.3, AC137834.2, AC138207.4, AC138466.1, AC138512.1, AC138932.2, AC139149.1, AC139493.2, AC139530.1, AC140725.1, AC142472.1, AC144831.1, AC144836.1, AC145124.1, AC145285.3, AC145285.6, AC147067.1, AC211476.2, AC231533.1, AC233280.1, AC233728.1, AC233992.3, AC239799.1,
AC242426.2, AC242426.3, AC243547.2, AC243571.2, AC243585.2, AC243829.1, AC243965.2, AC244034.2, AC244453.2, AC245014.3, AC245052.1, AC245140.2, AC245884.8, AC246680.1, AC246785.3, AC254629.1, ACAA1, ACAA2, ACACA, ACACB, ACAD10, ACAD11, ACAD8, ACAD9, ACADL,
ACADM, ACADS, ACADSB, ACADVL, ACAN, ACAP1, ACAP2, ACAP3, ACAT1, ACAT2, ACBD3, ACBD4, ACBD5, ACBD7, ACCS, ACD, ACE, ACER2, ACER3, ACHE, ACIN1, ACKR2, ACLY, ACO1, ACO2,
ACOT1, ACOT11, ACOT13, ACOT2, ACOT7, ACOT8, ACOT9, ACOX1, ACOX3, ACOXL, ACP1, ACP2, ACP5, ACP6, ACP7, ACRBP, ACSF2, ACSF3, ACSL1, ACSL3, ACSL4, ACSL5, ACSL6, ACSM3, ACSM4,
ACSS2, ACSS3, ACTA2, ACTB, ACTE1P, ACTG1, ACTG1P25, ACTL6A, ACTMAP, ACTN1, ACTN1-DT, ACTN2, ACTN3, ACTN4, ACTR10, ACTR1A, ACTR1B, ACTR2, ACTR3, ACTR3B, ACTR3C, ACTR5, ACTR6, ACTR8, ACVR1,
ACVR1B, ACVR1C, ACVR2A, ACVR2B, ACVR2B-AS1, ACVRL1, ACY1, ACY3, ACYP1, ACYP2, AD000671.3, ADA, ADAM10, ADAM11, ADAM15, ADAM17, ADAM19, ADAM2, ADAM22, ADAM23, ADAM29, ADAM33, ADAM3A, ADAM8, ADAM9,
ADAMTS1, ADAMTS10, ADAMTS14, ADAMTS16, ADAMTS16-DT, ADAMTS17, ADAMTS18, ADAMTS19, ADAMTS20, ADAMTS3, ADAMTS5, ADAMTS6, ADAMTS7, ADAMTS9, ADAMTSL3, ADAMTSL4, ADAMTSL5, ADAP1, ADAP2, ADAR, ADARB1, ADARB2, ADARB2-AS1, ADAT1, ADAT2,
ADAT3, ADCK1, ADCK2, ADCK5, ADCY1, ADCY10P1, ADCY2, ADCY3, ADCY4, ADCY6, ADCY6-DT, ADCY7, ADCY8, ADCY9, ADD1, ADD2, ADD3, ADD3-AS1, ADGRA2, ADGRA3, ADGRA3P1, ADGRB2, ADGRB3, ADGRD2, ADGRE1,
ADGRE2, ADGRE3, ADGRE5, ADGRF1, ADGRF3, ADGRG1, ADGRG3, ADGRG6, ADGRL1, ADGRL1-AS1, ADGRL3, ADGRL4, ADGRV1, ADH5, ADHFE1, ADI1, ADIPOR1, ADIPOR2, ADISSP, ADK, ADM, ADM2, ADNP, ADNP-AS1, ADNP2,
ADO, ADORA2A, ADORA2B, ADPGK, ADPGK-AS1, ADPRH, ADPRHL1, ADPRM, ADPRS, ADRA1D, ADRA2A, ADRA2B, ADRM1, ADSL, ADSS1, ADSS2, ADTRP, AEBP1, AEBP2, AEN, AF064858.3, AF067845.5, AF111167.1, AF111169.2, AF127936.1,
AF129075.2, AF129408.1, AF131216.4, AF186192.1, AF213884.3, AF241728.1, AFAP1-AS1, AFAP1L1, AFDN, AFF1, AFF4, AFF4-DT, AFG1L, AFG2A, AFG2B, AFG3L1P, AFG3L2, AFMID, AFTPH, AGA, AGAP1, AGAP3, AGBL2, AGBL3, AGBL4,
AGBL4-AS1, AGBL5, AGBL5-AS1, AGER, AGFG1, AGFG2, AGGF1, AGK, AGK-DT, AGL, AGMAT, AGO1, AGO2, AGO3, AGO4, AGPAT1, AGPAT2, AGPAT3, AGPAT4, AGPAT5, AGPS, AGPS-DT, AGRN, AGTPBP1, AGTRAP,
AHCTF1, AHCY, AHCYL1, AHCYL2, AHDC1, AHI1, AHI1-DT, AHNAK, AHNAK2, AHR, AHRR, AHSA1, AHSA2P, AIDA, AIF1, AIF1L, AIFM1, AIFM2, AIG1, AIM2, AIMP1, AIMP2, AIP, AIRIM, AJ003147.2,
AJUBA, AK1, AK2, AK3, AK4, AK5, AK6, AK7, AK8, AK9, AKAIN1, AKAP1, AKAP1-DT, AKAP10, AKAP11, AKAP12, AKAP13, AKAP17A, AKAP19, AKAP2, AKAP3, AKAP5, AKAP7, AKAP8, AKAP8L,
AKAP9, AKIP1, AKIRIN1, AKIRIN2, AKNA, AKR1A1, AKR1B1, AKR1C1, AKR1C2, AKR1C3, AKR1D1, AKR7A2, AKT1, AKT1S1, AKT2, AKT3, AKTIP, AL008635.1, AL009181.1, AL020996.1, AL020996.3, AL020997.2, AL021878.2, AL022157.1, AL022313.2,
AL023803.3, AL023806.1, AL023881.1, AL031432.3, AL031665.2, AL031710.2, AL031848.1, AL031848.2, AL033504.1, AL033528.2, AL034374.1, AL034376.2, AL034397.2, AL034428.1, AL034548.1, AL035420.3, AL035427.1, AL035701.1, AL049597.2, AL049780.2, AL049796.1, AL050403.2, AL050404.1, AL080276.2, AL109614.1,
AL109811.4, AL109837.2, AL109945.1, AL109976.1, AL110292.1, AL117332.1, AL117335.1, AL118522.1, AL118558.3, AL121578.3, AL121761.1, AL121820.2, AL121894.2, AL121906.1, AL121944.1, AL132642.1, AL132711.1, AL132857.1, AL133346.1, AL133372.2, AL133396.2, AL133467.2, AL133551.1, AL135905.1, AL136131.3,
AL136172.1, AL136301.1, AL136307.1, AL136309.4, AL136982.7, AL137009.1, AL137060.3, AL137224.1, AL137798.1, AL137802.1, AL137802.2, AL137856.1, AL138762.1, AL138767.1, AL138831.1, AL138831.2, AL138885.2, AL138895.1, AL138966.2, AL138995.1, AL139035.1, AL139099.4, AL139246.5, AL139286.2, AL139288.1,
AL139384.2, AL139412.1, AL139424.1, AL157400.5, AL157813.1, AL157888.1, AL157904.1, AL158055.1, AL158071.4, AL158151.3, AL158152.2, AL158211.3, AL158832.1, AL158835.2, AL159153.1, AL160291.1, AL160313.1, AL161421.1, AL161645.1, AL161668.4, AL161669.3, AL161729.1, AL161756.1, AL161772.1, AL161785.3,
AL161793.1, AL161937.1, AL162171.1, AL162231.2, AL162311.3, AL162386.2, AL162412.1, AL162497.1, AL162713.1, AL353622.2, AL353708.1, AL353708.3, AL353771.1, AL353801.3, AL353803.4, AL354811.1, AL354892.1, AL354919.1, AL354919.2, AL355001.2, AL355075.4, AL355472.2, AL355482.1, AL355490.2, AL356019.1,
AL356055.1, AL356108.1, AL356414.1, AL356441.1, AL356488.2, AL356652.1, AL357078.1, AL357127.1, AL357140.2, AL357314.1, AL358472.4, AL358473.1, AL358613.2, AL358933.1, AL359182.1, AL359258.2, AL359397.1, AL359710.1, AL359711.2, AL359764.1, AL359878.1, AL360012.1, AL360182.2, AL360268.1, AL360270.3,
AL365295.1, AL365436.2, AL390860.1, AL390866.1, AL391069.3, AL391262.1, AL392046.1, AL392172.1, AL442128.2, AL445645.1, AL445647.1, AL445685.1, AL449423.1, AL450468.2, AL450992.1, AL451007.2, AL451085.1, AL512274.1, AL512288.1, AL512380.2, AL512598.1, AL512604.3, AL512625.2, AL513211.1, AL513314.1,
AL513320.1, AL513327.1, AL583722.2, AL589843.1, AL590705.1, AL590714.1, AL590787.1, AL591030.1, AL591167.1, AL591845.1, AL591895.1, AL592071.1, AL592166.1, AL592295.4, AL592494.2, AL596094.1, AL596244.1, AL606468.1, AL606760.2, AL627171.1, AL627230.4, AL645608.1, AL645608.8, AL645924.1, AL645939.4,
AL645941.1, AL645941.3, AL662791.1, AL662844.4, AL663074.1, AL672277.1, AL691403.2, AL691432.2, AL691482.3, AL731577.2, AL732292.2, AL732314.6, ALAD, ALAS1, ALAS2, ALCAM, ALDH16A1, ALDH18A1, ALDH1A2, ALDH1A3, ALDH1A3-AS1, ALDH1B1, ALDH1L1, ALDH1L2, ALDH2,
ALDH3A2, ALDH3B1, ALDH4A1, ALDH5A1, ALDH6A1, ALDH7A1, ALDH9A1, ALDOA, ALDOC, ALG1, ALG10, ALG10B, ALG11, ALG12, ALG13, ALG14, ALG1L10P, ALG1L9P, ALG2, ALG3, ALG5, ALG6, ALG8, ALG9, ALKBH1,
ALKBH2, ALKBH3, ALKBH4, ALKBH5, ALKBH6, ALKBH7, ALKBH8, ALMS1, ALOX12, ALOX12B, ALOX12P2, ALOX15, ALOX5, ALOXE3, ALPK1, ALPL, ALS2, ALS2CL, ALX1, ALYREF, AMACR, AMBRA1, AMD1, AMDHD1, AMDHD2,
AMER1, AMER3, AMFR, AMHR2, AMIGO1, AMIGO2, AMIGO3, AMMECR1, AMMECR1L, AMN, AMN1, AMN1-AS1, AMOT, AMOTL1, AMOTL2, AMPD2, AMPD3, AMZ2, AMZ2P1, ANAPC1, ANAPC10, ANAPC11, ANAPC13, ANAPC15, ANAPC16,
ANAPC2, ANAPC4, ANAPC5, ANAPC7, ANG, ANGEL1, ANGEL2, ANGPT1, ANGPTL2, ANGPTL4, ANGPTL6, ANK1, ANK3, ANKDD1A, ANKEF1, ANKFY1, ANKH, ANKHD1, ANKHD1-DT, ANKHD1-EIF4EBP3, ANKIB1, ANKK1, ANKLE1, ANKLE2, ANKMY1,
ANKMY2, ANKRA2, ANKRD10, ANKRD11, ANKRD11-DT, ANKRD12, ANKRD13A, ANKRD13B, ANKRD13C, ANKRD13C-DT, ANKRD13D, ANKRD16, ANKRD17, ANKRD17-DT, ANKRD18B, ANKRD19P, ANKRD20A11P, ANKRD20A5P, ANKRD23, ANKRD24, ANKRD26, ANKRD27, ANKRD28, ANKRD29, ANKRD31,
ANKRD33B, ANKRD33BP1, ANKRD34A, ANKRD36, ANKRD36B, ANKRD36C, ANKRD37, ANKRD39, ANKRD40, ANKRD42, ANKRD42-DT, ANKRD44, ANKRD46, ANKRD49, ANKRD50, ANKRD52, ANKRD53, ANKRD54, ANKRD55, ANKRD6, ANKRD60, ANKRD63, ANKRD7, ANKRD9, ANKS1A,
ANKS1B, ANKS3, ANKS6, ANKZF1, ANLN, ANO1, ANO10, ANO2, ANO4, ANO6, ANO7, ANO8, ANO9, ANOS1, ANP32A, ANP32B, ANP32E, ANPEP, ANTKMT, ANTXR1, ANTXR2, ANTXRL, ANXA1, ANXA11, ANXA2,
ANXA2R, ANXA2R-AS1, ANXA3, ANXA4, ANXA5, ANXA6, ANXA7, ANXA9, AOC1, AOC4P, AOPEP, AP000347.2, AP000350.5, AP000547.3, AP000640.1, AP000692.2, AP000769.2, AP000781.1, AP000892.1, AP000894.4, AP000911.1, AP000936.1, AP001029.1, AP001062.2, AP001094.2,
AP001107.3, AP001107.5, AP001160.2, AP001160.3, AP001178.1, AP001180.4, AP001266.2, AP001267.1, AP001267.2, AP001269.4, AP001363.2, AP001412.1, AP001432.1, AP001437.1, AP001453.1, AP001469.3, AP002008.1, AP002433.1, AP002770.1, AP003064.2, AP003068.1, AP003068.3, AP003071.3, AP003306.2, AP003354.1,
AP003419.2, AP003419.3, AP003555.2, AP003680.1, AP003900.1, AP004609.1, AP004609.3, AP005203.1, AP005262.2, AP005264.1, AP005273.1, AP005328.1, AP005329.3, AP005482.2, AP006287.2, AP006621.1, AP006623.1, AP1AR, AP1B1, AP1G1, AP1G2, AP1M1, AP1M2, AP1S1, AP1S2,
AP1S3, AP2A1, AP2A2, AP2B1, AP2M1, AP2S1, AP3B1, AP3B2, AP3D1, AP3M1, AP3M2, AP3S1, AP3S2, AP4B1, AP4B1-AS1, AP4E1, AP4M1, AP4S1, AP5B1, AP5M1, AP5S1, AP5Z1, APAF1, APBA1, APBA2,
APBA3, APBB1, APBB2, APBB3, APC, APC2, APCDD1, APEH, APEX1, APEX2, APH1A, APH1B, API5, APIP, APLF, APLNR, APLP1, APLP2, APMAP, APOA2, APOB, APOBEC3B, APOBEC3C, APOBEC3D, APOBEC3F,
APOBEC3G, APOBEC3H, APOBR, APOC1, APOC1P1, APOE, APOL1, APOL2, APOL3, APOL4, APOL6, APOLD1, APOM, APOO, APOOL, APP, APP-DT, APPBP2, APPL1, APPL2, APRG1, APRT, APTR, APTX, AQP1,
AQP10, AQP11, AQP3, AQP4, AQP7, AQR, AR, ARAF, ARAP1, ARAP2, ARAP3, ARB2A, ARC, ARCN1, AREG, AREL1, ARF1, ARF3, ARF4, ARF5, ARF6, ARFGAP1, ARFGAP2, ARFGAP3, ARFGEF1,
ARFGEF1-DT, ARFGEF2, ARFGEF3, ARFIP1, ARFIP2, ARFRP1, ARG2, ARGLU1, ARHGAP1, ARHGAP10, ARHGAP11A, ARHGAP11B-DT, ARHGAP12, ARHGAP17, ARHGAP18, ARHGAP19, ARHGAP21, ARHGAP22, ARHGAP23, ARHGAP24, ARHGAP25, ARHGAP26, ARHGAP27, ARHGAP28, ARHGAP29,
ARHGAP29-AS1, ARHGAP31-AS1, ARHGAP32, ARHGAP33, ARHGAP4, ARHGAP42, ARHGAP44, ARHGAP45, ARHGAP5, ARHGAP6, ARHGAP8, ARHGAP9, ARHGDIA, ARHGDIB, ARHGDIG, ARHGEF1, ARHGEF10, ARHGEF10L, ARHGEF11, ARHGEF12, ARHGEF16, ARHGEF17, ARHGEF17-AS1, ARHGEF18, ARHGEF19,
ARHGEF2, ARHGEF2-AS2, ARHGEF25, ARHGEF26, ARHGEF26-AS1, ARHGEF28, ARHGEF3, ARHGEF33, ARHGEF37, ARHGEF39, ARHGEF4, ARHGEF4-AS1, ARHGEF40, ARHGEF6, ARHGEF7, ARHGEF7-AS2, ARHGEF9, ARID1A, ARID1B, ARID2, ARID3A, ARID3B, ARID4A, ARID4B, ARID5A,
ARID5B, ARIH1, ARIH2, ARK2C, ARK2N, ARL1, ARL10, ARL11, ARL13B, ARL14EP, ARL15, ARL16, ARL2, ARL2-SNX15, ARL2BP, ARL3, ARL4A, ARL4C, ARL4D, ARL5A, ARL5B, ARL6, ARL6IP1, ARL6IP4, ARL6IP5,
ARL6IP6, ARL8A, ARL8B, ARLN, ARMC1, ARMC10, ARMC2, ARMC3, ARMC5, ARMC6, ARMC7, ARMC8, ARMC9, ARMCX1, ARMCX2, ARMCX3, ARMCX4, ARMCX5, ARMCX5-GPRASP2, ARMCX6, ARMH1, ARMH3, ARMH4, ARNT, ARNT2,
ARNT2-DT, ARPC1A, ARPC1B, ARPC2, ARPC3, ARPC4, ARPC4-TTLL3, ARPC5, ARPC5L, ARPIN, ARPIN-AP3S2, ARPP19, ARRB1, ARRB2, ARRDC1, ARRDC1-AS1, ARRDC2, ARRDC3, ARRDC3-AS1, ARRDC4, ARSA, ARSD, ARSG, ARSJ, ARSK,
ART5, ARTN, ARV1, ARVCF, ASAH1, ASAH2B, ASAP1, ASAP2, ASAP3, ASB1, ASB13, ASB16-AS1, ASB6, ASB7, ASB8, ASCC1, ASCC2, ASCC3, ASF1A, ASF1B, ASGR1, ASH1L, ASH1L-AS1, ASH2L, ASIC1,
ASIC2, ASIC3, ASL, ASNS, ASNSD1, ASNSP3, ASPG, ASPH, ASPHD1, ASPHD2, ASPM, ASPNAT, ASPSCR1, ASRGL1, ASS1, ASTE1, ASTN1, ASTN2, ASXL1, ASXL2, ASXL3, ASZ1, ATAD1, ATAD2, ATAD2B,
ATAD3A, ATAD3B, ATAD5, ATAT1, ATE1, ATF1, ATF2, ATF3, ATF4, ATF5, ATF6, ATF6-DT, ATF6B, ATF7, ATF7-NPFF, ATF7IP, ATF7IP2, ATG10, ATG101, ATG12, ATG13, ATG14, ATG16L1, ATG16L2, ATG2A,
ATG2B, ATG3, ATG4A, ATG4B, ATG4C, ATG4D, ATG5, ATG7, ATG9A, ATIC, ATL1, ATL2, ATL3, ATM, ATMIN, ATN1, ATOSA, ATOSB, ATOX1, ATP10A, ATP10D, ATP11A, ATP11B, ATP11C, ATP12A,
ATP13A1, ATP13A2, ATP13A3, ATP13A4, ATP1A1, ATP1A1-AS1, ATP1A3, ATP1B1, ATP1B2, ATP1B3, ATP23, ATP2A1, ATP2A1-AS1, ATP2A2, ATP2A3, ATP2B1, ATP2B1-AS1, ATP2B4, ATP2C1, ATP2C2, ATP4A, ATP5F1A, ATP5F1B, ATP5F1C, ATP5F1D,
ATP5F1E, ATP5IF1, ATP5MC1, ATP5MC2, ATP5MC3, ATP5ME, ATP5MF, ATP5MF-PTCD1, ATP5MG, ATP5MGP3, ATP5MJ, ATP5MK, ATP5PB, ATP5PD, ATP5PF, ATP5PO, ATP6AP1, ATP6AP1-DT, ATP6AP2, ATP6V0A1, ATP6V0A2, ATP6V0B, ATP6V0C, ATP6V0D1, ATP6V0D1-DT,
ATP6V0E1, ATP6V0E2, ATP6V0E2-AS1, ATP6V1A, ATP6V1B2, ATP6V1C1, ATP6V1D, ATP6V1E1, ATP6V1E2, ATP6V1F, ATP6V1FP1, ATP6V1G1, ATP6V1G2, ATP6V1G2-DDX39B, ATP6V1H, ATP7A, ATP7B, ATP8A1, ATP8A2, ATP8B1, ATP8B1-AS1, ATP8B2, ATP8B3, ATP8B4, ATP8B5P,
ATP9A, ATP9B, ATPAF1, ATPAF2, ATPSCKMT, ATR, ATRAID, ATRN, ATRNL1, ATRX, ATXN1, ATXN10, ATXN1L, ATXN2, ATXN2-AS, ATXN2L, ATXN3, ATXN7, ATXN7L1, ATXN7L2, ATXN7L3, ATXN7L3-AS1, ATXN7L3B, ATXN8OS, AUH,
AUNIP, AUP1, AURKA, AURKAIP1, AURKB, AURKC, AUTS2, AVEN, AVL9, AVPI1, AVPR1A, AXDND1, AXIN1, AXIN2, AXL, AZI2, AZIN1, AZIN2, B2M, B3GALNT1, B3GALNT2, B3GALT1-AS1, B3GALT5, B3GALT5-AS1, B3GALT6,
B3GALT9, B3GAT1, B3GAT3, B3GNT2, B3GNT3, B3GNT4, B3GNT5, B3GNT6, B3GNT8, B3GNT9, B4GALNT1, B4GALNT3, B4GALNT4, B4GALT1, B4GALT1-AS1, B4GALT2, B4GALT3, B4GALT4, B4GALT5, B4GALT6, B4GALT7, B4GAT1, B4GAT1-DT, B9D1, B9D2,
BAALC, BABAM1, BABAM2, BACC1, BACE2, BACH2, BAD, BAG1, BAG2, BAG3, BAG4, BAG5, BAG6, BAHCC1, BAHD1, BAIAP2, BAIAP2-DT, BAIAP2L1, BAIAP3, BAK1, BAMBI, BANCR, BANF1, BANK1, BANP,
BAP1, BARD1, BARHL1, BARHL2, BASP1, BASP1-AS1, BATF, BATF2, BATF3, BAX, BAZ1A, BAZ1A-AS1, BAZ1B, BAZ2A, BAZ2B, BAZ2B-AS1, BBC3, BBIP1, BBLN, BBOF1, BBOX1-AS1, BBS1, BBS10, BBS12, BBS2,
BBS4, BBS5, BBS7, BBS7-DT, BBS9, BBX, BCAM, BCAN, BCAN-AS2, BCAP29, BCAP31, BCAR1, BCAR3, BCAS2, BCAS3, BCAS4, BCAT1, BCAT2, BCCIP, BCDIN3D, BCDIN3D-AS1, BCKDHA, BCKDHB, BCKDK, BCL10,
BCL11A, BCL11B, BCL2, BCL2L1, BCL2L11, BCL2L12, BCL2L13, BCL2L2, BCL2L2-PABPN1, BCL3, BCL6, BCL6B, BCL7A, BCL7B, BCL7C, BCL9, BCL9L, BCLAF1, BCOR, BCORL1, BCR, BCRP2, BCRP3, BCRP4, BCRP8,
BCS1L, BCYRN1, BDH1, BDH2, BDKRB2, BDNF, BDNF-AS, BDP1, BECN1, BEGAIN, BEND3, BEND4, BEND5, BEND6, BEND7, BEST1, BEST3, BET1, BET1L, BEX2, BEX3, BEX4, BEX5, BFAR, BFSP1,
BHLHA15, BHLHE40, BHLHE40-AS1, BICC1, BICD1, BICD2, BICDL1, BICDL2, BICRA, BICRA-AS2, BICRAL, BID, BIK, BIN1, BIN3, BIRC2, BIRC3, BIRC5, BIRC6, BISPR, BIVM, BKGD, BLCAP, BLM, BLMH,
BLOC1S1, BLOC1S2, BLOC1S3, BLOC1S4, BLOC1S5, BLOC1S5-TXNDC5, BLOC1S6, BLTP1, BLTP2, BLTP3A, BLTP3B, BLTP3B-DT, BLVRA, BLVRB, BLZF1, BMAL1, BMAL2, BMERB1, BMF, BMI1, BMP1, BMP2, BMP2K, BMP2K-DT, BMP4,
BMP6, BMP7, BMP8A, BMP8B, BMPER, BMPR1A, BMPR2, BMS1, BMS1P1, BMS1P4, BMS1P4-AGAP5, BNC1, BNC2, BNC2-AS1, BNIP1, BNIP2, BNIP3, BNIP3L, BOC, BOD1, BOD1L1, BOLA1, BOLA2P3, BOLA3, BOLA3-DT,
BOP1, BORA, BORCS5, BORCS7, BORCS8, BPGM, BPHL, BPIFC, BPNT1, BPNT2, BPTF, BRAF, BRAP, BRAT1, BRCA1, BRCA2, BRCC3, BRD1, BRD10, BRD2, BRD3, BRD3OS, BRD4, BRD7, BRD8,
BRD9, BRD9P1, BRF1, BRF2, BRI3, BRI3BP, BRINP1, BRINP2, BRINP3, BRINP3-DT, BRIP1, BRIX1, BRK1, BRME1, BRMS1, BRMS1L, BROX, BRPF1, BRPF3, BRSK1, BRSK2, BRWD1, BRWD3, BSCL2, BSDC1,
BSG, BSN, BSN-DT, BST2, BTAF1, BTBD1, BTBD10, BTBD19, BTBD2, BTBD3, BTBD6, BTBD7, BTBD8, BTBD9, BTC, BTD, BTF3, BTF3L4, BTG1, BTG2, BTG2-DT, BTG3, BTG3-AS1, BTG4, BTK,
BTN2A1, BTN2A2, BTN2A3P, BTN3A1, BTN3A2, BTN3A3, BTNL12P, BTNL9, BTRC, BUB1, BUB1B, BUB3, BUD13, BUD13-DT, BUD23, BUD31, BX072579.2, BX255925.1, BX284668.6, BX323046.1, BX539320.1, BYSL, BZW1, BZW1-AS1, BZW2,
C10orf143, C10orf53, C10orf67, C10orf67-AS1, C10orf71, C10orf88, C10orf88B, C10orf95-AS1, C11orf21, C11orf24, C11orf52, C11orf58, C11orf65, C11orf68, C11orf71, C11orf91, C11orf96, C11orf98, C12orf43, C12orf56, C12orf57, C12orf60, C12orf75, C12orf76, C14orf119,
C14orf132, C14orf39, C14orf93, C15orf40, C15orf61, C16orf46, C16orf86, C16orf95, C16orf95-DT, C17orf100, C17orf113, C17orf114, C17orf58, C17orf67, C17orf75, C18orf32, C18orf54, C19orf12, C19orf25, C19orf33, C19orf38, C19orf44, C19orf47, C19orf48P, C19orf53,
C19orf67, C19orf73, C19orf81, C19orf84, C1D, C1GALT1, C1GALT1C1, C1GALT1C1L, C1orf105, C1orf122, C1orf159, C1orf167, C1orf174, C1orf198, C1orf21, C1orf21-DT, C1orf216, C1orf220, C1orf35, C1orf50, C1orf52, C1orf53, C1orf56, C1orf74, C1orf87,
C1QBP, C1QL1, C1QL4, C1QTNF1, C1QTNF2, C1QTNF6, C1RL, C1RL-AS1, C1S, C2, C20orf96, C21orf58, C21orf91, C22orf23, C22orf39, C22orf46P, C2CD2, C2CD2L, C2CD3, C2CD4B, C2CD5, C2orf15, C2orf42, C2orf66, C2orf68,
C2orf69, C2orf76, C2orf92, C3, C3AR1, C3orf18, C3orf38, C3orf52, C3orf62, C3orf70, C3orf80, C3orf86P, C4orf33, C4orf36, C4orf46, C5AR2, C5orf15, C5orf22, C5orf24, C5orf34, C5orf47, C5orf52, C5orf63, C6orf120, C6orf132,
C6orf136, C6orf141, C6orf47, C6orf52, C6orf58, C6orf62, C6orf89, C7orf25, C7orf57, C8G, C8orf33, C8orf44, C8orf58, C8orf76, C8orf82, C8orf88, C9, C9orf163, C9orf40, C9orf43, C9orf72, C9orf78, C9orf85, CA10, CA11,
CA12, CA13, CA2, CA3, CA4, CA5BP1, CA8, CA9, CAAP1, CAB39, CAB39L, CABCOCO1, CABIN1, CABLES1, CABLES2, CABP1, CABP1-DT, CABYR, CACFD1, CACHD1, CACNA1A, CACNA1B, CACNA1D, CACNA1E, CACNA1G,
CACNA1G-AS1, CACNA1H, CACNA2D1, CACNA2D2, CACNA2D4, CACNB1, CACNB2, CACNB3, CACNB4, CACNG4, CACNG6, CACNG7, CACNG8, CACTIN, CACTIN-AS1, CACUL1, CACYBP, CAD, CADM1, CADM2, CADM3, CADM4, CADPS2, CAGE1, CALB1,
CALB2, CALCB, CALCOCO1, CALCOCO2, CALD1, CALHM2, CALHM6, CALM1, CALM2, CALM3, CALML4, CALN1, CALR, CALR3, CALU, CAMK1, CAMK1D, CAMK1G, CAMK2D, CAMK2G, CAMK2N1, CAMK2N2, CAMK4, CAMKK1, CAMKK2,
CAMKMT, CAMLG, CAMSAP1, CAMSAP2, CAMSAP3, CAMTA1, CAMTA2, CAND1, CAND2, CANT1, CANX, CAP1, CAP1P2, CAPG, CAPN1, CAPN1-AS1, CAPN10, CAPN10-DT, CAPN12, CAPN14, CAPN15, CAPN2, CAPN3, CAPN5, CAPN7,
CAPNS1, CAPRIN1, CAPRIN2, CAPS2, CAPZA1, CAPZA2, CAPZB, CARD10, CARD11, CARD19, CARD6, CARD8, CARD8-AS1, CARD9, CARF, CARHSP1, CARHSP1-DT, CARM1, CARMIL1, CARMIL2, CARMIL3, CARNMT1, CARS1, CARS2, CASC11,
CASC2, CASC3, CASC9, CASD1, CASK, CASKIN1, CASKIN2, CASP10, CASP2, CASP3, CASP4, CASP6, CASP7, CASP8, CASP8AP2, CASP9, CASR, CASS4, CAST, CASTOR1, CASTOR3P, CASZ1, CAT, CATIP-AS1, CATSPER2P1,
CATSPERD, CATSPERE, CATSPERG, CATSPERQ, CAV1, CAV2, CAV2-DT, CAVIN1, CAVIN3, CBARP, CBFA2T2, CBFA2T3, CBFB, CBL, CBLB, CBLL1, CBLL1-AS1, CBLN1, CBLN3, CBR1, CBR3-AS1, CBR4, CBS, CBX1, CBX2,
CBX3, CBX3P2, CBX4, CBX5, CBX6, CBX7, CBX8, CBY1, CC2D1A, CC2D1B, CC2D2A, CC2D2B, CCAR1, CCAR2, CCDC102A, CCDC102B, CCDC106, CCDC107, CCDC110, CCDC112, CCDC116, CCDC117, CCDC12, CCDC120, CCDC121,
CCDC122, CCDC124, CCDC125, CCDC126, CCDC127, CCDC13, CCDC134, CCDC136, CCDC137, CCDC138, CCDC14, CCDC142, CCDC144NL, CCDC146, CCDC148, CCDC149, CCDC15, CCDC150, CCDC157, CCDC159, CCDC163, CCDC167, CCDC169, CCDC169-SOHLH2, CCDC170,
CCDC171, CCDC174, CCDC175, CCDC177, CCDC178, CCDC18, CCDC181, CCDC183, CCDC184, CCDC186, CCDC191, CCDC192, CCDC22, CCDC24, CCDC25, CCDC28A, CCDC28A-AS1, CCDC28B, CCDC3, CCDC30, CCDC32, CCDC33, CCDC34, CCDC38, CCDC39-AS1,
CCDC40, CCDC42, CCDC43, CCDC47, CCDC51, CCDC57, CCDC59, CCDC6, CCDC61, CCDC62, CCDC63, CCDC66, CCDC68, CCDC69, CCDC7, CCDC71, CCDC71L, CCDC74A, CCDC77, CCDC78, CCDC8, CCDC82, CCDC83, CCDC85C, CCDC86,
CCDC87, CCDC88A, CCDC88B, CCDC88C, CCDC88C-DT, CCDC9, CCDC90B, CCDC91, CCDC92, CCDC92B, CCDC93, CCDC97, CCDC9B, CCHCR1, CCL24, CCL28, CCL5, CCM2, CCM2L, CCN1, CCN2, CCNA1, CCNA2, CCNB1, CCNB1IP1,
CCNB2, CCNC, CCND1, CCND2, CCND3, CCNDBP1, CCNE1, CCNE2, CCNF, CCNG1, CCNG2, CCNH, CCNI, CCNI2, CCNJ, CCNJL, CCNK, CCNL1, CCNL2, CCNO, CCNO-DT, CCNQ, CCNT1, CCNT2, CCNY,
CCNYL1, CCNYL2, CCP110, CCPG1, CCR5AS, CCR7, CCRL2, CCS, CCSAP, CCSER1, CCSER2, CCT2, CCT3, CCT4, CCT5, CCT6A, CCT6B, CCT6P1, CCT6P2, CCT6P3, CCT7, CCT8, CCZ1, CCZ1B, CCZ1P1,
CD101-AS1, CD109, CD109-AS1, CD151, CD163L1, CD164, CD164L2, CD19, CD22, CD24, CD247, CD27-AS1, CD274, CD276, CD2AP, CD2BP2, CD300A, CD302, CD320, CD33, CD37, CD3D, CD4, CD40, CD44,
CD44-DT, CD46, CD46P1, CD47, CD52, CD53, CD55, CD58, CD59, CD63, CD63-AS1, CD69, CD70, CD72, CD74, CD81, CD81-AS1, CD82, CD83, CD83P1, CD84, CD8A, CD9, CD99, CD99L2,
CD99P1, CDADC1, CDAN1, CDC123, CDC14A, CDC14B, CDC16, CDC20, CDC20-DT, CDC20B, CDC23, CDC25A, CDC25B, CDC25C, CDC26, CDC27, CDC34, CDC37, CDC37L1, CDC37L1-DT, CDC40, CDC42, CDC42BPA, CDC42BPB, CDC42BPG,
CDC42EP1, CDC42EP2, CDC42EP3, CDC42EP4, CDC42SE1, CDC42SE2, CDC45, CDC50A, CDC50B, CDC5L, CDC6, CDC7, CDC73, CDCA2, CDCA3, CDCA4, CDCA5, CDCA7, CDCA7L, CDCA8, CDCP2, CDH1, CDH11, CDH13-AS2, CDH15,
CDH2, CDH20, CDH22, CDH23, CDH24, CDH3, CDH4, CDH4-AS2, CDH6, CDH7, CDH8, CDHR2, CDHR3, CDHR4, CDIN1, CDIP1, CDIPT, CDIPTOSP, CDK1, CDK10, CDK11A, CDK11B, CDK12, CDK13, CDK14,
CDK16, CDK17, CDK18, CDK19, CDK2, CDK20, CDK2AP1, CDK2AP2, CDK4, CDK5, CDK5R1, CDK5R2, CDK5RAP1, CDK5RAP2, CDK5RAP3, CDK6, CDK6-AS1, CDK7, CDK8, CDK9, CDKAL1, CDKL1, CDKL2, CDKL3, CDKL5,
CDKN1A, CDKN1B, CDKN1C, CDKN2A, CDKN2AIP, CDKN2B, CDKN2B-AS1, CDKN2C, CDKN2D, CDKN3, CDNF, CDO1, CDON, CDPF1, CDR2, CDR2-DT, CDR2L, CDRT15P3, CDS1, CDS2, CDT1, CDV3, CDX4, CDYL, CDYL-AS1,
CDYL2, CEACAM16-AS1, CEACAM19, CEACAM7, CEBPA, CEBPA-DT, CEBPB, CEBPB-AS1, CEBPG, CEBPZ, CEBPZOS, CECR2, CECR3, CELF1, CELF2, CELF4, CELF5, CELSR1, CELSR2, CELSR3, CEMIP2, CEMP1, CENATAC, CENPA, CENPB,
CENPBD1P, CENPC, CENPE, CENPF, CENPH, CENPI, CENPK, CENPL, CENPM, CENPN, CENPO, CENPP, CENPQ, CENPS, CENPS-CORT, CENPT, CENPU, CENPV, CENPW, CENPX, CEP104, CEP112, CEP120, CEP126, CEP128

Factor: PHF8 (PHD finger protein 8)
